Breast_Abba04_52genes_DCIS_v_IDC
Homo sapiens, GeneSigDB

Table 3. Most frequent differentially expressed genes between ductal carcinoma in situ and invasive ductal carcinoma (IDC) IDC overexpressed genes

Tissue: Breast
Study organism: Human
Platform: SAGE
Source paper: PMID 15318932, Table31

Genes (51):
APEX1, APLP2, ASAH1, ATP6V1E1, BASP1, COL1A1, COL1A2, COL3A1, COL6A1, COXFA4, CTSK, DAZAP2, DCN, DNAJC1, EIF3H, EIF3K, FBN1, FIS1, FN1, H1-0, HNRNPA1, HNRNPD, IFITM3, LTAP1, LUM,
MDH1, MFAP2, MMP2, MRFAP1L1, MTPN, MXRA5, NSA2, OAZ1, PGK1, POSTN, PSMA4, PTPN12, SFRP2, SIGLEC5, SKP1, SPARC, SPARCL1, SPON2, SRSF5, SULF2, SYPL1, TCEAL3, TOMM20, TRPS1, VCAN,
VIM
